Set: MITOTIC CELL CYCLE AND CHROMOSOME SEGREGATION REGULATORS
Species: Homo sapiens
Database: Enrichr library CM4AI U2OS Protein Localization Assemblies
Set type: subunits of a protein complex or assembly
Resource: https://cm4ai.org/

Genes (9):
- CNST (consortin, connexin sorting protein)
- CSRNP1 (cysteine and serine rich nuclear protein 1)
- KNL1 (kinetochore scaffold 1)
- NUF2 (NUF2 component of NDC80 kinetochore complex)
- PMF1-BGLAP (PMF1-BGLAP readthrough)
- PPP1R10 (protein phosphatase 1 regulatory subunit 10)
- PPP1R2 (protein phosphatase 1 regulatory inhibitor subunit 2)
- SHOC2 (SHOC2 leucine rich repeat scaffold protein)
- ZFYVE16 (zinc finger FYVE-type containing 16)
